Organism: Homo sapiens
Source: miEAA, NPInter mature

microRNAs (25):
hsa-miR-4770, hsa-miR-3198, hsa-miR-429, hsa-miR-432-3p, hsa-miR-3165, hsa-miR-27b-3p, hsa-miR-181b-3p, hsa-miR-30e-3p, hsa-miR-452-3p, hsa-miR-4309, hsa-miR-4676-3p, hsa-miR-374c-5p, hsa-miR-30d-3p, hsa-miR-4262, hsa-miR-433-3p, hsa-miR-136-3p, hsa-miR-216a-3p, hsa-miR-892c-3p, hsa-miR-30b-3p, hsa-miR-3681-3p, hsa-miR-338-3p, hsa-miR-1289, hsa-miR-143-3p, hsa-miR-655-3p, hsa-miR-6088

microRNA set: CHKA
